Disease: Bronchial Spasm
Species: Homo sapiens
Database: Rat Genome Database disease ontology annotations
Description: Spasmodic contraction of the smooth muscle of the bronchi.
Identifier: DOID:9008569
Synonyms: bronchial spasms; bronchospasm; bronchospasms
Parent terms: is a bronchial disease
Evidence codes: IDA direct assay

Genes annotated directly (1):
- TNFRSF1B (TNF receptor superfamily member 1B): IDA PMID:19340514
